Organism: Homo sapiens
Source: Alliance of Genome Resources disease annotations
Evidence codes: IAGP association of genotype and phenotype; IDA direct assay; IEP expression pattern

Associated genes (8):
- TAP2 (transporter 2, ATP binding cassette subfamily B member): implicated, IAGP PMID:16112028
- TOP2A (DNA topoisomerase II alpha): implicated, IDA PMID:16180014
- PGF (placental growth factor): marker, IEP PMID:22461185
- IL2 (interleukin 2): implicated, IAGP PMID:17444587
- KDR (kinase insert domain receptor): marker, IEP PMID:19886888
- STAT4 (signal transducer and activator of transcription 4): implicated, IAGP PMID:23755762; IAGP PMID:19286670
- CAV1 (caveolin 1): implicated, IAGP PMID:22402147
- JAK2 (Janus kinase 2): marker, IEP PMID:20808962

Shown not to apply (2):
- CAV1 : not implicated, IAGP PMID:22402147
- STAT4 : not implicated, IAGP PMID:23755762

Further genes annotated to more specific terms (2):
FBN1, CENPC

Disease: limited scleroderma
The least progressive form of SYSTEMIC SCLERODERMA with skin thickening restricted to the face, neck and areas distal to the elbows and/or knees, sparing the trunk. The CREST SYNDROME is a form of limited scleroderma.
Identifier: DOID:1577
Synonyms: limited cutaneous systemic sclerosis; limited systemic scleroderma; limited systemic sclerodermas; limited systemic sclerosis
Parent terms: is a systemic scleroderma
Child terms with annotated genes: CREST syndrome (2)
